Supranuclear ocular palsy
Homo sapiens, Enrichr library Rare Diseases AutoRIF Gene Lists

Set type: genes associated with a disease
Resource: https://amp.pharm.mssm.edu/geneshot/

Genes (36):
ABR, APOE, ATM, BAD, BCR, BID, CA1, CBS, CIC, CTNS, DCTN1, DPT, ERG, GPT, GSS, HP, LARS1, MAF, MAL, MAPT, MSN, NMS, NPC1, NPC2, OMG,
OPA1, PDC, POLG, PRKN, RHO, ROBO3, RRM2B, SLA, TRH, UBC, URAHP
